Organism: Homo sapiens
Source: Harmonizome dataset GeneSigDB Published Gene Signatures
Set type: PubMedID
Association: gene-PubMedID associations by PubMedID of publication reporting gene signature
Measurement: association by data aggregation

Genes (65):
- ARMCX1 (armadillo repeat containing X-linked 1)
- ATP6V0E1 (ATPase H+ transporting V0 subunit e1)
- BRWD1 (bromodomain and WD repeat domain containing 1)
- C12orf76 (chromosome 12 open reading frame 76)
- C7 (complement C7)
- CBFA2T2 (CBFA2/RUNX1 partner transcriptional co-repressor 2)
- CCDC32 (coiled-coil domain containing 32)
- CLPB (ClpB family mitochondrial disaggregase)
- CPEB1 (cytoplasmic polyadenylation element binding protein 1)
- CPNE3 (copine 3)
- CTNNA2 (catenin alpha 2)
- EIF5A2 (eukaryotic translation initiation factor 5A2)
- ENPP2 (ectonucleotide pyrophosphatase/phosphodiesterase 2)
- FGF7 (fibroblast growth factor 7)
- FZD7 (frizzled class receptor 7)
- GALNT11 (polypeptide N-acetylgalactosaminyltransferase 11)
- H2AJ (H2A.J histone)
- H2BC21 (H2B clustered histone 21)
- H4C8 (H4 clustered histone 8)
- HYPK (huntingtin interacting protein K)
- KDM6B (lysine demethylase 6B)
- KLHDC1 (kelch domain containing 1)
- KLHL24 (kelch like family member 24)
- LCORL (ligand dependent nuclear receptor corepressor like)
- LIN7B (lin-7 cell polarity scaffold B)
- LINC00467 (long independently transcribed non-coding RNA 467)
- LNP1 (leukemia NUP98 fusion partner 1)
- LRRTM2 (leucine rich repeat transmembrane neuronal 2)
- MAGI2 (membrane associated guanylate kinase, WW and PDZ domain containing 2)
- MAML3 (mastermind like transcriptional coactivator 3)
- MBLAC2 (metallo-beta-lactamase domain containing 2)
- MC4R (melanocortin 4 receptor)
- MFSD6 (major facilitator superfamily domain containing 6)
- MYT1 (myelin transcription factor 1)
- NRSN1 (neurensin 1)
- NT5E (5'-nucleotidase ecto)
- PAH (phenylalanine hydroxylase)
- PBLD (phenazine biosynthesis like protein domain containing)
- PDCD4 (programmed cell death 4)
- PPCS (phosphopantothenoylcysteine synthetase)
- RBMS3 (RNA binding motif single stranded interacting protein 3)
- RGS2 (regulator of G protein signaling 2)
- RNF170 (ring finger protein 170)
- RUFY3 (RUN and FYVE domain containing 3)
- SATB1 (SATB homeobox 1)
- SCG5 (secretogranin V)
- SERINC3 (serine incorporator 3)
- SLC9B2 (solute carrier family 9 member B2)
- STARD4 (StAR related lipid transfer domain containing 4)
- STOM (stomatin)
- TBCK (TBC1 domain containing kinase)
- THNSL1 (threonine synthase like 1)
- TIGD1 (tigger transposable element derived 1)
- TM7SF2 (transmembrane 7 superfamily member 2)
- TMEM17 (transmembrane protein 17)
- TMEM204 (transmembrane protein 204)
- TMEM219 (transmembrane protein 219)
- TP53INP1 (tumor protein p53 inducible nuclear protein 1)
- TRAPPC2 (trafficking protein particle complex subunit 2)
- UTRN (utrophin)
- ZFP28 (ZFP28 zinc finger protein)
- ZNF423 (zinc finger protein 423)
- ZNF462 (zinc finger protein 462)
- ZNF610 (zinc finger protein 610)
- ZNF783 (zinc finger protein 783)

Gene list: 18413728-Table2a
Study: PMID:18413728
Link: http://genesigdb.org/genesigdb/signaturedetail.jsp?signatureId=18413728-Table2a
